Relations of Homo sapiens TAB3 in curated interaction databases, through Pathway Commons

TAB3 interacts with AKAP1 (BioGRID) [PMID 34079125]; ATG13 (BioGRID) [PMID 21976705]; ATG5 (BioGRID) [PMID 21976705]; BECN1 (IntAct/BioGRID) [PMID 21976705, 22081109]; BICD1 (BioGRID) [PMID 28718761]; BICD2 (BioGRID) [PMID 28718761]; CALCOCO2 (BioGRID) [PMID 19820708]; CARD11 (BioGRID) [PMID 27497262]; CDC37 (HPRD) [PMID 14743216]; CEP57L1 (IntAct/BioGRID) [PMID 25416956]; CTBP1 (IntAct) [PMID 31041561]; CYLD (BioGRID) [PMID 27591049]; DYNC2I2 (BioGRID) [PMID 19521662]; EMILIN1 (IntAct/BioGRID) [PMID 28514442, 33961781]; ERBB2 (IntAct) [PMID 34591642]; ESR1 (BioGRID) [PMID 26389696]; ETV6 (IntAct/BioGRID) [PMID 35140242]; FKBP5 (HPRD) [PMID 14743216]; HSP90AA1 (HPRD) [PMID 14743216]; HSP90AB1 (HPRD) [PMID 14743216]; IFI16 (BioGRID) [PMID 31665637]; IKBKB (BioGRID) [PMID 27497262]; IKBKG (BIND/BioGRID) [PMID 15327770, 23986494]; LATS1 (BioGRID) [PMID 35941108]; MAP3K7 (IntAct/BioGRID/HPRD) [PMID 14633987, 14670075, 14743216, 17384642, 18021073, 19232515 and 15 more].
TAB3 interacts with MAP3K7CL (IntAct/BioGRID/HPRD) [PMID 16189514, 25416956, 32296183]; MAPT (IntAct) [PMID 35063084]; NBR1 (BioGRID) [PMID 31903660]; NLRP6 (BioGRID) [PMID 28295271]; NOMO3 (BioGRID) [PMID 33961781]; OGT (BioGRID) [PMID 27009840]; PBXIP1 (BioGRID) [PMID 24488098]; PIN1 (IntAct/BioGRID) [PMID 25416956]; PPIL3 (BioGRID) [PMID 30348973]; PRMT1 (BioGRID) [PMID 34728620]; RBCK1 (BioGRID) [PMID 17449468]; RNF31 (BioGRID) [PMID 27545878]; RNF4 (BioGRID) [PMID 26299341]; RNF43 (BioGRID) [PMID 34702444]; RPS27A (DIP) [PMID 22158122]; SFN (IntAct/BioGRID) [PMID 36931259]; SMAD7 (BioGRID) [PMID 17384642]; SNAI1 (BioGRID) [PMID 29331416]; SNX27 (BioGRID) [PMID 34315543]; STAT3 (BioGRID) [PMID 32229191]; TAB1 (IntAct/BioGRID/HPRD) [PMID 14670075, 14743216, 18021073, 21903422, 27880917, 33961781]; TAB2 (IntAct/BioGRID/HPRD) [PMID 14633987, 14743216, 15327770, 21903422, 34012913]; TNF (BioGRID) [PMID 27307491]; TRAF2 (BioGRID/HPRD) [PMID 14633987, 19150425]; TRAF6 (BIND/IntAct/BioGRID/HPRD) [PMID 12496252, 14633987, 15327770, 27009840, 27497262, 36098982].
TAB3 interacts with TRIM27 (BioGRID) [PMID 32343849]; TRIM38 (BioGRID) [PMID 24434549, 35982795]; TRIM5 (BioGRID) [PMID 21512573]; UBA52 (DIP) [PMID 22158122]; UBB (DIP) [PMID 22158122]; UBC (IntAct/DIP/BioGRID) [PMID 15327770, 19927120, 22158122, 25642820, 27009840, 28190767 and 1 more]; UBQLN2 (BioGRID) [PMID 33277362]; USP15 (BioGRID) [PMID 31903660]; WWP2 (BioGRID) [PMID 33961781]; YAP1 (BioGRID) [PMID 30472188]; YBX1 (IntAct) [PMID 23986595]; YWHAE (BioGRID) [PMID 23472066]; YWHAG (IntAct/BioGRID) [PMID 36931259]; YWHAH (IntAct/BioGRID) [PMID 28514442, 33961781, 36931259]; YWHAQ (IntAct/BioGRID) [PMID 36931259]; YWHAZ (BioGRID) [PMID 36931259]; ZRANB1 (BioGRID) [PMID 35944360].
TAB3 is in a complex with CDC37 (CORUM) [PMID 14743216]; FKBP5 (CORUM) [PMID 14743216]; HSP90AA1 (CORUM) [PMID 14743216]; HSP90AB1 (CORUM) [PMID 14743216]; MAP3K7 (CORUM) [PMID 14743216, 17098202]; TAB1 (CORUM) [PMID 14743216]; TAB2 (CORUM) [PMID 14743216].